Gene list: helices
Species: Homo sapiens
Database: Harmonizome dataset GeneRIF Biological Term Annotations
Set type: biological term
Association: gene-biological term associations from literature-supported statements describing functions of genes
Measurement: association by literature curation

Genes (117):
- ABCB1 (ATP binding cassette subfamily B member 1)
- ABCC1 (ATP binding cassette subfamily C member 1 (ABCC1 blood group))
- ACKR3 (atypical chemokine receptor 3)
- ADRB1 (adrenoceptor beta 1)
- ADRB2 (adrenoceptor beta 2)
- AGO3 (argonaute RISC catalytic component 3)
- AHSP (alpha hemoglobin stabilizing protein)
- ALB (albumin)
- ANXA11 (annexin A11)
- ANXA7 (annexin A7)
- APBB1 (amyloid beta precursor protein binding family B member 1)
- APCS (amyloid P component, serum)
- APOA1 (apolipoprotein A1)
- APOA2 (apolipoprotein A2)
- APOA4 (apolipoprotein A4)
- APOB (apolipoprotein B)
- APOBEC3F (apolipoprotein B mRNA editing enzyme catalytic subunit 3F)
- APP (amyloid beta precursor protein)
- AQP1 (aquaporin 1 (Colton blood group))
- AR (androgen receptor)
- ATP2A1 (ATPase sarcoplasmic/endoplasmic reticulum Ca2+ transporting 1)
- BAX (BCL2 associated X, apoptosis regulator)
- BCL2L1 (BCL2 like 1)
- BID (BH3 interacting domain death agonist)
- CACNA1H (calcium voltage-gated channel subunit alpha1 H)
- CCNK (cyclin K)
- CFTR (CF transmembrane conductance regulator)
- CHD7 (chromodomain helicase DNA binding protein 7)
- CHMP1B (charged multivesicular body protein 1B)
- CNR1 (cannabinoid receptor 1)
- COMT (catechol-O-methyltransferase)
- CSTF2T (cleavage stimulation factor subunit 2 tau variant)
- CTDP1 (CTD phosphatase 1)
- CX3CR1 (C-X3-C motif chemokine receptor 1)
- CXCR3 (C-X-C motif chemokine receptor 3)
- CXCR4 (C-X-C motif chemokine receptor 4)
- CYP17A1 (cytochrome P450 family 17 subfamily A member 1)
- DAB2 (DAB adaptor protein 2)
- DMD (dystrophin)
- DUSP22 (dual specificity phosphatase 22)
- EGFR (epidermal growth factor receptor)
- EPHA2 (EPH receptor A2)
- ERCC1 (ERCC excision repair 1, endonuclease non-catalytic subunit)
- ERCC4 (ERCC excision repair 4, endonuclease catalytic subunit)
- FAM3B (FAM3 metabolism regulating signaling molecule B)
- FGA (fibrinogen alpha chain)
- FKBP3 (FKBP prolyl isomerase 3)
- GADD45B (growth arrest and DNA damage inducible beta)
- GBP1 (guanylate binding protein 1)
- GIP (gastric inhibitory polypeptide)
- GIPR (gastric inhibitory polypeptide receptor)
- GLRA1 (glycine receptor alpha 1)
- GLTP (glycolipid transfer protein)
- GRK6 (G protein-coupled receptor kinase 6)
- GYPA (glycophorin A (MNS blood group))
- HECTD1 (HECT domain E3 ubiquitin protein ligase 1)
- HSP90AA1 (heat shock protein 90 alpha family class A member 1)
- IL10RB (interleukin 10 receptor subunit beta)
- IL22RA2 (interleukin 22 receptor subunit alpha 2)
- ITGB3 (integrin subunit beta 3)
- KARS1 (lysyl-tRNA synthetase 1)
- KCNA2 (potassium voltage-gated channel subfamily A member 2)
- KCNA3 (potassium voltage-gated channel subfamily A member 3)
- KCNH2 (potassium voltage-gated channel subfamily H member 2)
- KCNJ1 (potassium inwardly rectifying channel subfamily J member 1)
- KCNK4 (potassium two pore domain channel subfamily K member 4)
- KCNK9 (potassium two pore domain channel subfamily K member 9)
- KCNQ3 (potassium voltage-gated channel subfamily Q member 3)
- MAP2K7 (mitogen-activated protein kinase kinase 7)
- NEWENTRY
- NOD1 (nucleotide binding oligomerization domain containing 1)
- NOS1 (nitric oxide synthase 1)
- NPC1L1 (NPC1 like intracellular cholesterol transporter 1)
- NPM1 (nucleophosmin 1)
- NR1I3 (nuclear receptor subfamily 1 group I member 3)
- NR3C1 (nuclear receptor subfamily 3 group C member 1)
- OPRD1 (opioid receptor delta 1)
- OPRK1 (opioid receptor kappa 1)
- ORAI1 (ORAI calcium release-activated calcium modulator 1)
- PDCD5 (programmed cell death 5)
- PDE4A (phosphodiesterase 4A)
- PEX14 (peroxisomal biogenesis factor 14)
- PEX19 (peroxisomal biogenesis factor 19)
- PEX5 (peroxisomal biogenesis factor 5)
- PLN (phospholamban)
- PRNP (prion protein (Kanno blood group))
- PRPF18 (pre-mRNA processing factor 18)
- PTGS2 (prostaglandin-endoperoxide synthase 2)
- S100A16 (S100 calcium binding protein A16)
- S100A4 (S100 calcium binding protein A4)
- SCN2A (sodium voltage-gated channel alpha subunit 2)
- SERPINA10 (serpin family A member 10)
- SLC24A2 (solute carrier family 24 member 2)
- SLC26A5 (solute carrier family 26 member 5)
- SLC2A1 (solute carrier family 2 member 1)
- SLC37A4 (solute carrier family 37 member 4)
- SLC47A1 (solute carrier family 47 member 1)
- SLC5A5 (solute carrier family 5 member 5)
- SLC6A4 (solute carrier family 6 member 4)
- SLC9B2 (solute carrier family 9 member B2)
- SLCO1B3 (solute carrier organic anion transporter family member 1B3)
- SLN (sarcolipin)
- SNCA (synuclein alpha)
- SPAST (spastin)
- SPINK1 (serine peptidase inhibitor Kazal type 1)
- SSB (small RNA binding exonuclease protection factor La)
- STIM1 (stromal interaction molecule 1)
- TAS2R1 (taste 2 receptor member 1)
- TBCC (tubulin folding cofactor C)
- TBXA2R (thromboxane A2 receptor)
- TP53 (tumor protein p53)
- TPT1 (tumor protein, translationally-controlled 1)
- TSHR (thyroid stimulating hormone receptor)
- TTPA (alpha tocopherol transfer protein)
- UPK1A (uroplakin 1A)
- VDR (vitamin D receptor)
- VWF (von Willebrand factor)
